Disease: autosomal recessive chronic granulomatous disease 3
Species: Xenopus tropicalis
Database: Alliance of Genome Resources disease annotations
Description: A chronic granulomatous disease characterized by that autosomal recessive inheritance has material basis in mutation in the NCF4 gene on chromosome 22q12.
Identifier: DOID:0070194
Synonyms: autosomal recessive CGD, cytochrome B-positive, type III; autosomal recessive chronic granulomatous disease cytochrome b-positive type III; CDG3; CGD3; chronic granulomatous disease, due to NCF4 deficiency; GRANULOMATOUS DISEASE, CHRONIC, AUTOSOMAL RECESSIVE, CYTOCHROME B-POSITIVE, TYPE 3
Parent terms: is a autosomal recessive disease; is a chronic granulomatous disease
Evidence codes: IEA electronic annotation

Associated genes (1):
- ncf4 (neutrophil cytosolic factor 4): implicated via orthology, IEA based on NCF4 (Hsa)
